Organism: Homo sapiens
Source: Human Phenotype Ontology gene annotations

Genes with this phenotype in their diseases (1):
- HSPB8 (heat shock protein family B (small) member 8): myopathy, myofibrillar, 13, with rimmed vacuoles (OMIM:621078, 2/2)

Phenotype: Biceps hyporeflexia
Reduced intensity of the biceps tendon reflex.
Identifier: HP:0033201
Synonyms: Hyporeflexia of biceps
Parent terms: is a Hyporeflexia of upper limbs
